Organism: Homo sapiens
Source: Harmonizome dataset Allen Brain Atlas Prenatal Human Brain Tissue Gene Expression Profiles
Set type: tissue
Association: gene-tissue associations by differential expression of gene across tissues
Measurement: gene expression by microarray

High expression (641):
SPANXB1, TNFRSF8, SPANXD, SPANXA1, LINC00029, ZPLD1, CCDC102B, CD2, GSTA1, GALNTL5, BMP2, MYBPC2, GSTA2, GABRA2, TANGO6, CDH15, PRCD, PTGR3, GSTA5, WIPF2, TRPV1, PPP1R14C, EYA2, ASGR2, LRRC38,
SKAP1, SLC24A4, FTHL17, NTNG2, CPLX4, ESRRG, CLC, IRX3, PTF1A, TRNP1, GSTA3, ST3GAL3, PRL, ISG15, GIPC2, TECTA, DES, DMBX1, FGL1, NR2F2, KIRREL2, ST14, EPS8L2, CHRM3, SEPTIN12,
ANKS1A, IRX5, GNRHR, FNDC5, C4orf36, PCDHGB2, KRT16, LMO1, PRDM13, GRIK4, COX7A1, LOC154761, KCTD5, MUSTN1, LCAT, LOC100507530, FGF14, AMER1, ACOT12, PTGER2, CATIP, NIBAN3, KRT24, SMOC1, SBSN,
ZMAT4, KIRREL1, NHS, FGF20, MCTP2, TSHZ1, DNLZ, LOC645769, CCDC140, GYG1, SH3BP4, PAX2, OTUD1, YBX2, CYP26C1, GNG13, LRRIQ3, OR8H2, SSTR1, P2RY8, RBMS3, TOR1B, OR8A1, ALPK2, FZD10,
MALL, ITIH3, SLC10A5, ZNF804A, HCG22, FLJ21408, PCDH17, CCDC198, VESTAR, SOWAHD, PLCG2, CD300C, CFTR, PNLIP, SP5, SP6, LHFPL3, ARHGAP22, SPATA17, RPLP1, SYTL4, GPR162, COL5A2, C1QL4, VAV3,
CRABP2, PTH1R, GABRG1, AMDHD1, EGFLAM, CCL27, KCNJ1, ADIRF, CLEC18B, INTS4P1, AGTR1, ZBTB39, GCKR, SPACA5, PCP4L1, CLEC18A, EPHB1, METTL8, BAAT, TRAM2, CDH8, CRIP3, CCDC107, LBX1-AS1, NABP2,
PEX39, TFAP2B, CYB5R2, SYT9, GALP, LGI2, FLJ30679, LOC727799, CFHR1, PTGIS, CCDC80, SLC35A4, ADGRE5, FOLR3, TCAP, LRRC8A, INA, LRATD1, ZSCAN5B, TNMD, FAM131C, LOC643201, CFAP298, SNX30, POLD4,
SPTBN5, PLA2G7, CHRNA2, IHO1, LOC440934, NPR1, ATG101, NDRG4, CRNDE, UNCX, MAN2A1, GUCY1A1, TFPI, PRR5, PAX3, RASSF10, DNAJC22, SGTA, SPATA42, SUOX, ATP2B4, AMHR2, RHOXF1, DHRS3, FLYWCH1,
TRIM49, GNAL, PLAC1, C17orf67, IPMK, CNPY1, ARL4A, GPX4, NTRK2, RPH3A, KRT15, NPPC, MSR1, RHBG, COMMD9, NEUROD1, COX10, PROCA1, LOC389895, LINC00471, SLC12A4, OR2T2, DPPA2, PDZK1, CCND1,
VSIG8, GREB1L, POLDIP2, TRPC3, SACK1F, PNPO, SEPTIN4, FHL5, MAB21L1, MTF1, FOXN3, PGAM1P5, ATXN7L3, PTCHD4, ABHD1, INKA2, IGFBP6, MAP3K6, CA11, ZNF790, HCAR3, CYP21A2, ZSCAN12, CHRNE, CCDC170,
PTGDR, SEC16B, ABCC5, IQSEC1, ASPSCR1, FSTL5, LIMK2, SEMA6A, ADGRL2, SNRNP25, LINC00926, CHST8, CATSPERZ, LUZP2, CCDC110, LRRC69, MSTN, CXXC5, TTPAL, SOX14, C8G, MID2, TNFSF12, HHIP, MGST1,
SQSTM1, ATP6V1A, CMTM4, NKAIN4, SIAE, OR1F1, PCDHA13, RPS6KA1, LOC100133091, GJB2, ATP10B, MMP9, TMEM163, SILC1, FZD10-AS1, CDC42EP4, FAM89A, LHX1, GSG1L, SLC6A8, WBP2, COX5B, ART4, TUBA4A, MRPS18B,
LRIG1, PWWP2B, PDGFRL, IL12A, GPNMB, RAX, PKDREJ, LOC644006, PRSS2, POLR1G, PCDHGB1, IL17RE, IL5RA, OR2AK2, SESN2, MMAB, HLA-DMB, PCP4, WIPI1, SERPINA5, COPRS, CCNI, PFDN6, USF1, PCDHGB3,
TMEM47, MTUS1, LMOD3, TAOK2, UBAP1L, RELB, GDPD3, CD9, MEST, SHISAL1, UPP1, HCK, PGM5, DGKA, ARMH3, PPARGC1A, L3MBTL4, WDR49, SLC25A19, ADAMTS6, ECHS1, NQO2, IRX1, ZNF696, CTIF,
PPP1R1A, MORC1, CDKAL1, CYP26B1, TOP3B, NOL3, CUX1, RGMA, CD82, HLA-DPA1, CYP2S1, LIN37, WNT10B, SHC4, NUP210L, PSD2, C6orf141, CHST6, NTN5, SCUBE2, IFIT3, FAM53C, LOC100128239, OR1A2, TPT1-AS1,
PKD1L2, FIG4, NWD2, EDARADD, OSCAR, HMOX1, C2, DMTN, TSPAN11, GRM3, DDIT4, SLC38A10, PRR4, PCDHGB5, LPCAT2, F10, MFN2, ANGPTL2, PTGFRN, GPR83, WNK3, VWC2, PDE3A, CYCS, ITGAX,
TRIM26, SPATS2L, PRSS3P2, PSMG3-AS1, SPHK2, PSME3, ATP13A5, FBXO36, TAAR6, SYPL2, CASC15, C10orf105, LCP1, TSBP1, LOC100131289, SLC22A1, BRICD5, ZNF488, CFAP126, RFPL3, IL17REL, MAGI1, LOC100130100, PRRT3, CALML3,
AQP3, LINC00623, MAP2K3, GPR132, ELAVL4, PERP, EBF3, PMM1, GRID2, UBE2L3, NALF1, NAA10, ENTPD7, VIPR2, CEP83-DT, RADIL, ZNF618, TREM2, MTUS2, DGKZ, CD101, ACO2, MYLK4, XRCC3, TMEM51,
FNDC4, HCRTR2, AGBL5, PLEKHA6, PRSS3, FITM2, SH3BGRL2, TPPP2, FAM24B, CXorf58, C12orf56, RASSF9, HES5, CRYBG2, PMEL, DHX33, SRCIN1, CARNS1, KBTBD8, TSC22D3, EN2, NXPH4, HPGD, GPR75, WFDC8,
SHROOM2, HLA-DRB5, LIPC, CCDC196, EDN2, OSBPL1A, KRTDAP, ITPKB, TFCP2L1, IGSF9B, SEC14L2, APOE, TP53AIP1, FAM181A, PIAS1, FCGR1A, TMPPE, DEFB1, NDUFB9, UBXN11, CUEDC1, MIGA2, TPI1, OR6C2, KIT,
DGKG, CROCCP2, PLEKHA8, CFB, EVL, SRC, WDR83OS, STK32A, ZC3H6, GATD3, TRMT10A, M1AP, NAGLU, VPS25, KCNK10, GARRE1, MRPS25, OSMR, CALHM3, UFSP1, PHPT1, DSCR8, ABCA9, TDO2, AMOT,
PIPOX, PTCHD1, SDSL, TUBAL3, IRX2-DT, CDIPTOSP, EFCC1, ANKRD29, CYB5A, SLC38A4, NDRG2, MKX, RAB6B, FTH1P14, HLA-DRB4, PAIP2B, SIT1, LOC100133315, RAB35, TMEM53, NDUFAF1, PMS2, FAM241B, HMOX2, PGAP6,
GYPE, HEY2, CD27, MICOS13, CFAP92, WNT3, LDOC1, SYTL2, ROBO3, ZBTB3, LOC644450, AADACL3, FAM156A, NAA38, PRSS1, CRISP2, TRAPPC14, PRKRA, SPATA31F3, ENPP5, ZDHHC3, ZNF19, ZNF471, OR14C36, SI,
MAGEE1, RBMS1, IRX2, LRRC28, IFI16, SPSB2, HTR1E, TUB, PSME3IP1, ARL2, B3GNT4, PTPN14, LAMTOR2, KCNA6, TRIM47, ENPP2, AURKAIP1, ALAS1, RHOXF2, RPS6, C3orf18, MAEL, ZCCHC24, TESC, LOC646548,
FGF5, MYEF2, FKBP4, CFAP210, CEACAM20, AP3M2, RNF183, COX4I1, ZDHHC14, PAX9, NLRP3, LOC644662, MYH7B, LAG3, BNC2, FGF1, BARHL1, BCAN, IPO9, NDUFS6, CYP4A11, GRB14, MINAR1, CD1E, CD14,
SNHG11, STMN3, MCC, RHOXF2B, STYK1, ACTL8, TCHH, EPHA10, IL17RA, MCF2L2, PLD5, COMMD5, EPCIP-AS1, MMRN1, TRIM48, IQSEC3P3

Low expression (922):
MED21, TLR10, ZNRF2, LOC100190986, TMEM135, CARNMT1, ERMARD, MON2, NDC1, GRIN2A, SLC12A8, RDH14, PAX8, ST6GALNAC3, ZC3H11A, MPPED2, HNRNPH2, CEP164, GZMA, NTRK1, GNL3, CD274, SF1, BTBD16, GEN1,
CNTN3, ZRANB2, ZNF334, ATP11B, AHSA2P, MTREX, FKTN, TOGARAM1, CDC50A, PYHIN1, MIX23, CFAP69, CHRM5, RPAIN, PAX8-AS1, PSMA3, MRPL30, KRTAP15-1, MIPOL1, SEH1L, ANAPC10, PAPOLA, KTN1, ACAD11, RLIM,
CEP76, MMAA, SLC6A2, C11orf52, FXYD3, USP15, CCNDBP1, BRINP2, OR52B6, NDUFS5, UBA5, DPY19L2P2, HSPA4, GPR156, NFASC, PDZD8, RTRAF, MGC12916, NAPRT, ZNF772, STXBP4, OR1L6, KLK4, HELQ, ZNF79,
DNAJB7, PRP4K, LOC653602, KERA, MC4R, TMEM59, LINC02909, SNRNP27, LOC100130171, ZNF267, PHF14, SAA2, KCNG1, CTDSPL2, LY6S-AS1, HOXB2, SLC35A1, CREBZF, ZNF557, BTNL2, RAET1E, TMEM207, APTX, COX16, KTI12,
IFT88, STT3B, TVP23C, ZNF543, NSMCE4A, ZMYM2, ZNF300P1, MS4A1, GNAT1, GBGT1, COX15, TAS2R8, IER3IP1, LINC00313, CD46, RTP3, KATNBL1, CRYZL1, CYP7B1, ZNF711, AOX1, COL6A6, COL25A1, ALG13, ANKRD18DP,
FANCL, ALPL, VEZT, HOXB5, CP, NNT, ELL2, SLC6A3, AKAP7, FAN1, RIN1, MARCHF7, CTBS, DYRK3, SLC2A7, ABCG1, IFT74, KLHL9, MTIF3, ABCA4, UAP1, SMR3B, FLJ37035, PPM1L, TMEM209,
ZNF705D, HYLS1, AREG, OR5A2, ABCC13, FIRRE, PRSS35, DAP, DLEU2, SOX5, MAJIN, TBC1D26, UBP1, ZNF287, GPR18, CIPC, ARSL, EIF3M, SEC31A, CEP43, SEC14L3, CYP2U1, RRP1B, SLC39A11, MSH3,
DPYD, MYNN, GMFB, AIPL1, BHMT2, SPATA31C1, DLG1, SYCP2, HDIP1, ZSCAN30, NAA30, TMED5, GPATCH2L, ABCB7, GRP, ZNF660, UBA6, F2, PGAP1, VPS13C, USP48, LOXL1, FXR1, QSOX2, RNASEH2B,
TRIM24, EHF, ZNF585B, HECTD4, DPY19L3, ZSCAN26, KLK1, RCVRN, ARSI, KIAA1586, SRSF11, SLC33A1, DLGAP1, XIAP, SLC35A3, STXBP2, SLC9A2, KHDC4, MTMR1, YPEL5, XPR1, OR8K1, PTK2, SLFN14, CERS6,
ZZZ3, KRTAP9-3, ERO1B, OR8D2, PAEP, ZNF41, OR10G4, SENP6, LOC202181, SST, PDE8B, CXorf65, NKX2-1, LSM8, HNRNPLL, PTEN, MITD1, NANOG, GPR50, RMND5A, LHX6, C11orf58, IMPG1, DNAJC2, HINT3,
GTPBP2, TRPA1, RNF6, CCAR1, RNF170, TAF9, SLC39A4, SNAPC3, TRIP11, MARCHF6, PRPF18, RPS6KB1, ABCE1, MED14, GATA4, IL17RD, WDR12, EDA, RBM18, OR8B2, CHCHD1, MPHOSPH9, KRT23, BOLL, DENND11,
ERGIC2, RBM39, TLK2, FLT1, ZNF670, ISX, AGL, CCL13, AGR3, CARF, ZNF804B, FASTKD1, EXOC4, PGPEP1L, DNTTIP2, MRPS18C, PPDPFL, RGS18, NRTN, PIK3AP1, ABRA, RFLNA, SLC18A1, RNF17, RASA2,
GPALPP1, CSTA, CEACAM19, PGLYRP1, ERC2-IT1, ESR2, BET1, LRRC70, HIF1A, DDX19A, LIN9, HNRNPDL, RBM25, PHOX2B, GUF1, PPM1A, CPSF6, ATP8B2, SMN2, EPG5, SLC22A14, EXOSC3, GOLGA4, NTN3, COPS2,
KLRK1, FZD2, CCP110, JPH1, TTN, CRH, MYPN, SLC25A16, ZNF454, LMO7, C9orf85, MGC27382, SLC35E4, LGALS4, LOC732272, TMEM38B, WRN, GFM2, DPY19L2, PEX3, LYPD4, LMBRD2, MATR3, PGK2, ABCD2,
SRSF7, GNAI3, OR4F21, AADACL4, INTS6, LRRC18, ARL14, CHUK, TOMM5, ERMP1, BPI, LAGE3, KLF5, TENM1, STATH, GPR82, TTTY6B, TRMT2A, NDFIP1, DNMT3L, GAFA3, SPAG11B, MACC1, ETNK1, EN1,
TEKT2, SCRT1, CRY1, FAM223A, CTCFL, PKD2L1, TOPBP1, OSBPL8, CCT6A2P, LINC03040, CBY2, RANBP2, CDV3, AQP7, FASTKD2, GOLPH3, SPMIP3, CLCN6, C1orf220, GLYCTK, NMNAT3, PCMTD2, MIOS, EFCAB7, PDS5A,
MAGEB3, CNGB3, LOC100128398, CEBPZ, RFX7, ZNF667, HECW2, SUB1, DDX10, VTI1A, HLA-DOB, ZNF615, PPP4R1L, OSBPL11, LINC00307, ZNF35, TNP1, LINC00907, SYCP1, PDLIM1, FAM186B, ETFDH, TASOR, RALGPS2, CUL4A,
EPHA5-AS1, MMACHC, KPNA5, HEY1, LOC284441, ZNF573, STH, VCPIP1, PRPF40A, GLMN, OR5K1, ZNF268, IL32, KALRN, MRPL19, SSR1, KCTD21, CEP57L1, KRT80, RHOT1, NDUFAF6, NBPF22P, LTK, TMC3, NSUN3,
IREB2, ATF7IP, ST3GAL1, NKAP, OR13F1, PLA2G2C, LPAR3, SLC14A1, DTWD1, MYO15A, LOC441268, KRTAP21-2, ADCYAP1R1, YIPF4, GALK2, GANC, KICS2, CHAT, PLXNC1, EIF3J, TTC21B, OLFML1, TAS2R43, ZNF732, CYB5R4,
GMPS, ZNF563, ACCS, LOC100129361, DHX29, RNF111, KLK8, UHRF2, APOBEC3A, SLC2A9, RNF138, LINC00334, SLC71A2, NIFK, FOXA2, PES1, LOC643085, SHOX2, TMED7, FATE1, GAGE6, TSPEAR, LZIC, TBX22, LOC90834,
THADA, GPN3, AEBP2, TIA1, TECTB, TMEM132D, CHD2, FNDC11, VPS37A, RIF1, SETX, ARSA, H2AC6, CHCT1, SMC6, DNAJA1, IL20RB, HLA-DQA1, GPAM, ZXDA, DGKB, RNF103, TCERG1, CALCR, RSAD2,
WDFY3, FNDC8, ZNF155, CELA1, ZNF614, WNK1, UGT2B28, LINC00543, RBP7, PPWD1, PFN4, SLC22A25, LY6G6F, CYP2C18, COL9A3, RTL3, THAP9, ZNF705A, CCDC81, TM9SF3, CAMSAP1, PMFBP1, PLEKHG4B, XAB2, ANO10,
FEZF1, LINC00442, TUG1, ANGPTL8, CNPY2, RPAP2, MYH9, CNTFR-AS1, CYP2B7P, NSA2, SLC25A26, WASHC3, ABHD17B, INTS11, HTR2B, YY1, SNX31, ZNF549, ZNF10, GPR183, TMX3, YWHAEP5, COPB1, MIA, BLTP1,
GATC, PF4, CLIC6, CWC27, CDK17, ALG12, YPEL2, EPB41L2, KCNK9, GALNT14, EAPP, PSMD14, CCT6A, KDM4C, FSIP2, BCAR4, SON, MACF1, POGLUT1, KRT71, CYP2D7, G3BP2, ANKRD26, CNOT8, EGF,
RPS7, SERPINA10, AFF1, ESX1, SETD7, LIPI, ARMC7, SRGAP2, LOXL3, BCL6, RB1CC1, RAB3GAP2, NEK3, ASXL3, TRAPPC13, ASAP1, MAP4K5, ATAD2B, C9, TOMM70, AKR7A2P1, TBC1D15, CRLF3, PSMA4, GTF3C3,
SLC6A6, IL1R2, ADAMTS16, FBP1, TENM4, CDK19, CLDN17, RSAD1, MOGAT1, LAD1, GP1BA, TRAPPC8, PLGLB2, LPGAT1, ZNF497, TNS4, MRPL3, RRP8, MELTF, ALDH1A2, ZBED4, ZDHHC15, AFM, ID3, H3P6,
TMEM179, FBXO33, OR9Q1, MAIP1, LTBP4, SLC39A9, MAG, XRCC4, CDH5, OR10H3, ENOX1, ZKSCAN2, HMSD, TPR, TMPRSS11F, NLRP6, RAD23B, LINC02901, CLCNKA, SMNDC1, ZNF189, DDX20, GNS, ZFY, PCDHB19P,
DDX50, SPANXN2, PUM2, HOXA4, SF3B6, EPHA5, VPS4B, DNAAF6, PEX13, GPIHBP1, C3orf49, FERMT2, KDM7A-DT, AGXT, NCK2, TDRD9, CFAP97D1, TRABD2B, WDR90, JMY, BAK1, CCDC144A, TRNT1, CCR3, PHC3,
ZNF286A, PSMA2, HMX1, SPANXN4, LRRC58, HOXA2, PTPN4, HUWE1, CCND2, FAM76B, ZFAND1, SEC24D, ZNF195, MAT2A, TAS2R31, FSD1L, AFDN, IQCF2, NPTXR, KRI1, ZBTB2, RAI14, BCAP29, TLX3, OR5T3,
APOOL, SSX9P, PHF20L1, LEP, PAPPA, CPN2, SLU7, VIT, LIMD1, SAA1, SND1-IT1, EIF3E, SHE, NUS1, TTC33, DPM1, RGL1, SPANXN3, PDLIM7, OR7D2, AMY2A, SLK, OTOR, HCP5B, BCOR,
SPACA7, OTOS, L1TD1, DLGAP2, H2AC1, CENPC, ANKRD44, SP3, FAM111B, CYP2J2, P2RX1, MS4A13, VPS50, LOC100130357, ZNF778, RANBP6, ABCB4, TRIM15, CEP83, LOC100128979, FANCC, MTX3, OSBPL3, RSL24D1, ITK,
DHX40, ZNF439, KLHL10, ATP13A4, PARP11, MAFB, INE1, SLAIN2, NFS1, AVPR1A, RMDN2, SGCA, TIPRL, FLVCR1, SNX7, ESYT2, CBX3, EFNB2, TBL1XR1, CYP2C8, MORF4L2, ZNF558, CDC7, GDF9, STK38,
IGFBP1, TRIM54, TBC1D31, TRIM51, FLJ20518, ZNF607, DCUN1D5, LINC01465, RGPD1, SLC30A7, THUMPD2, NAMPT, CD1C, LOC93622, ARHGAP8, COL14A1, GPATCH2, ZNF284, UBR5, ZNF84, ITGB6, NRIP2, PDHX, LOC100133299, PHACTR1,
SKIC3, SLC46A2, G6PC1, KLHL15, PANK2, MTHFD2L, A4GNT, SLC6A9, LDB2, WDR72, SRSF3, OTX1, BTC, ZNF252P, ACTR3B, TSHZ3, EXOC5, PGR, KAT6A, OR11H6, IRAK4, PAXIP1-AS2, ZNF460, TMEM86A, PHF20,
DHODH, ZFP82, MZT1, PPHLN1, MALT1, NUFIP1, LOC100130285, ATXN3L, DOP1A, OXSM, RNASE2CP, LOC79160, SEC63, TATDN1, ZNF407, C10orf88, LOC100128416, CEP192, HDGFL2, LOC646938, SETBP1, PPY2P, EMX2OS, TSPAN5, RORB,
FMN1, EBI3, DND1P1, HAP1, IDI2, ALS2, FUT3, ABI2, LEKR1, CARD16, HNRNPR, POGLUT3, DYNC2LI1, TMPRSS13, U2SURP, ARSJ, KCNJ3, SLC25A24, ZNF432, SERBP1, AREL1, UBE2D3, MGC16025, KRTAP10-7, RPL23AP82,
ESF1, TANC2, CCDC126, GUSBP3, LOXHD1, DLEU1, ASTL, UBQLN2, PPIAL4A, USP9Y, WNT16, AP5Z1, TLX2, TOPORS, UBL4B, ZNF382, ZNF840P, CSE1L, CNBP, TXNL1, IZUMO1, MRS2

Set: dentate (lateral) nucleus
